Organism: Mus musculus
Source: Gene Ontology annotations
Aspect: biological process
Evidence codes: IBA biological aspect of ancestor; IDA direct assay; IMP mutant phenotype; ISO sequence orthology; ISS sequence or structural similarity

Genes annotated directly (5):
- Ide: involved in, IMP PMID:24847884; IDA (part of insulin receptor recycling) PMID:27703010; ISS; IBA; 1 more
- Ceacam1 (CEA cell adhesion molecule 1): involved in, IMP PMID:18544705; ISS; ISO
- Cela2a (chymotrypsin-like elastase family, member 2A): involved in, ISS; IBA
- Ceacam2 (CEA cell adhesion molecule 2): involved in, ISO
- Ctsd (cathepsin D): involved in, IDA (part of insulin receptor recycling) PMID:27703010

GO term: insulin catabolic process
The chemical reactions and pathways resulting in the breakdown of insulin.
Identifier: GO:1901143
Synonyms: insulin breakdown; insulin catabolism; insulin degradation
Parent terms: is a protein catabolic process; is a insulin metabolic process
